Organism: Homo sapiens
Source: Gene Ontology annotations
Aspect: molecular function
Evidence codes: TAS traceable author statement

Genes annotated directly (2):
- BARD1 (BRCA1 associated RING domain 1): enables, TAS PMID:35351360
- BRCA1 (BRCA1 DNA repair associated): enables, TAS PMID:35351360

GO term: histone H2AK129 ubiquitin ligase activity
Catalysis of the transfer of a ubiquitin molecule to histone 2A at the lysine-129 residue.
Identifier: GO:0140864
Synonyms: histone H2A-K129 ubiquitin ligase activity; histone ubiquitin ligase activity (H2A-K129 specific)
Parent terms: is a histone H2A ubiquitin ligase activity
